posterior body morphology variant WBPhenotype:0000793
Caenorhabditis elegans, WormEnrichr library RNAi Phenotypes WormBase 2018

Set type: genes associated with a phenotype

Genes (9):
- hnd-1 (Hand transcription factor 1)
- nob-1 (Homeobox protein nob-1)
- php-3 (Homeobox protein php-3)
- skr-10 (Skp1-related protein)
- skr-7 (Skp1-related protein)
- skr-8 (Skp1-related protein)
- skr-9 (Skp1-related protein)
- ubc-12 (NEDD8-conjugating enzyme ubc-12)
- utx-1 (JmjC domain-containing protein)
